Organism: Homo sapiens
Source: Harmonizome dataset GeneRIF Biological Term Annotations
Set type: biological term
Association: gene-biological term associations from literature-supported statements describing functions of genes
Measurement: association by literature curation

Genes (15):
SLC4A1, NR3C2, OCLN, GHRL, MVK, CFTR, SFTPC, EGFR, POLG, IL6, SCNN1A, PREPL, IDO1, LEP, VCAM1

Set: thrive
